Organism: Arabidopsis thaliana
Source: Gene Ontology annotations
Aspect: molecular function
Evidence codes: IDA direct assay

Genes annotated directly (2):
- AT2G23450 (Protein kinase superfamily protein): enables, IDA PMID:38309474
- AT5G59660 (Leucine-rich repeat protein kinase family protein): enables, IDA PMID:40972389

GO term: pectin binding
Binding to pectin.
Identifier: GO:0044589
Parent terms: is a heteropolysaccharide binding; is a galacturonan binding
